Set: MP_ABNORMAL_TONGUE_POSITION
Species: Mus musculus
Database: MSigDB 2026.2.Mm, Mammalian Phenotype Ontology
Description: atypical location or placement of the tongue in the oral cavity
Exact source: MP:0031443

Members (34):
Pth1r Lrp6 Pthlh Vps4a Rcn3 Axin2 Nubp2 Strada Prdm16 Wdr11 Ubn2 Slc35d1 Slc26a2 Fgf9 Slc25a1 Creb3l2 Shroom3 Slc27a4 Sim2 Acan Tmem107 Tmem209 Kdf1 Ppfibp1 Cplane1
Golgb1 Col2a1 Slc35a3 Foxf2 Fgfr1 Dph1 Nedd4 Col11a1 Papss2
